Transcription factor: ELP4 (Elongator subunit ELP4)
Species: Saccharomyces cerevisiae
Database: TFLink, small- and large-scale evidence

Targets (528):
AAC1, AAH1, ACA1, ACC1, ACS2, ACT1, ADH1, ADI1, ADO1, ADR1, ADY2, AEP2, AHP1, AIM14, AIM2, AIM21, ALD6, ALO1, AMN1, ANB1, ANP1, APC1, APD1, AQR1, AQY1,
ARE2, ASF1, ASK1, ATF2, ATG40, ATO2, ATO3, ATP1, AUA1, AVT4, BAG7, BDH1, BNA1, BNA2, BNI1, BSC1, BUD30, CAJ1, CAR1, CBF2, CCC2, CCW12, CCW22, CGR1, CIN1,
CIN5, CIR2, CIT1, CKS1, CLD1, CLN3, COA2, COA6, COQ2, COR1, COS111, COX12, COX13, COX15, COX4, COX5A, COX6, COX7, COX8, CRR1, CTR1, CTT1, CUE4, CUP1-1, CUP1-2,
CUP9, CUZ1, CWP1, CWP2, CYB2, CYB5, CYC1, CYC3, CYC7, CYC8, CYT1, DAP1, DDR2, DEF1, DHR2, DIP5, DLD1, DPB11, DRE2, DSF1, DSF2, DUS1, ECM13, ECM22, ECM33,
ECM4, EDC2, EEB1, EFT1, EHT1, ELP4, ENA1, ENT2, ENV9, ERB1, ERG1, ERG10, ERG11, ERG12, ERG13, ERG2, ERG24, ERG25, ERG26, ERG27, ERG28, ERG3, ERG4, ERG5, ERG6,
ERG8, ERG9, ERT1, ERV15, ESF2, ETT1, FAA1, FAA4, FAS1, FAS2, FCF2, FCY2, FET3, FET4, FIT2, FIT3, FMP40, FMP48, FRE1, FRE4, FRE6, FRS2, FTR1, FUI1, FZO1,
GAC1, GAL2, GAP1, GAT1, GAT2, GEP3, GFD2, GIC2, GID8, GIP3, GIR2, GIS1, GLY1, GNP1, GPD2, GPI16, GPP2, GPT2, GRE1, GSH1, GTO3, GUP2, GUT2, GYP1, HAP1,
HAP4, HAT2, HEM13, HFA1, HHF1, HMG1, HMG2, HMS1, HMX1, HNM1, HNT1, HOG1, HOR7, HPA2, HRK1, HSL7, HSP12, HSP26, HUG1, HXK2, HXT1, HXT10, HXT2, HXT3, HXT5,
HXT6, HXT7, HYP2, ICS2, IDI1, IES6, IMD3, IME2, IMP4, INH1, IPT1, IRC19, IRC21, IRC4, ISA1, ISU1, IZH1, IZH4, JEN1, JJJ1, KNH1, KRE33, KTI12, LSB6, LSG1,
LSM5, LSM7, LTV1, LUC7, LYS20, LYS21, LYS4, MAM3, MBR1, MCM3, MCM7, MCR1, MDG1, MDH3, MDJ1, MDM38, MDV1, MDY2, MES1, MET13, MGA1, MIC27, MIR1, MIX17, MLS1,
MNN1, MNN2, MNN4, MOD5, MOT2, MOT3, MPC3, MPH1, MPP6, MRH4, MRS3, MSN2, MSR1, MTC7, MTH1, MVD1, MYO1, NCA3, NCE102, NCP1, NDE1, NDE2, NDL1, NHP2, NIP7,
NOP12, NOP13, NOP16, NRG1, NRG2, NSG2, NUG1, NUP42, OAC1, OLE1, OSH7, OYE3, PAC1, PAD1, PAI3, PAR32, PCI8, PCK1, PCL2, PCL5, PDC6, PDE1, PDR1, PDR12, PDR15,
PDR16, PDR5, PET9, PGA2, PHM7, PHO3, PHO81, PHO89, PIC2, PIR1, PIR3, PKH1, PLB1, PMP1, PMP3, PPX1, PRB1, PRE5, PRE7, PRM1, PRM7, PRP28, PRR2, PRX1, PRY3,
PSP1, PTR2, PUF3, PUT1, PUT2, PUT4, PXR1, PYC1, PYK2, QCR10, QCR2, QCR6, QCR7, QCR9, RAD14, RAD16, RAM2, RCF2, RCO1, REG2, RGI2, RGS2, RIM4, RIP1, RIX7,
RKI1, RMI1, RNH203, RNR2, ROD1, ROT2, ROX1, RPA34, RPL12A, RPL15B, RPL19A, RPL23A, RPL25, RPL30, RPL33A, RPL33B, RPL37A, RPL37B, RPL38, RPM2, RPS1A, RPS1B, RPS21A, RPS26A, RPS4A,
RPS4B, RPS7A, RRB1, RRD1, RRP12, RRP14, RRP42, RSA3, RSB1, RSF2, RSM10, RSM28, RSM7, RSN1, RTN1, SAH1, SAM1, SAM2, SAR1, SAS10, SCM4, SCS7, SCT1, SDH1, SDL1,
SDS23, SED1, SEG1, SFC1, SFK1, SGA1, SIL1, SIP4, SIT4, SKM1, SKS1, SLM4, SLP1, SLS1, SLX9, SMT3, SNA2, SND3, SNF11, SNQ2, SOD1, SOD2, SOH1, SOK2, SOL4,
SOR1, SPO20, SPO24, SPO73, SPT16, SPT23, SPT8, SRB2, SRL1, SRP21, SRP40, SSF1, STL1, STM1, STP4, SUE1, SUN4, SUR1, SUR7, SUT2, SYO1, TBS1, TCB1, TDH2, TEC1,
THO1, TIF3, TIM10, TIM13, TIM23, TIP1, TIP20, TLD1, TMA10, TMA17, TMA23, TMC1, TOS8, TPO1, TPO2, TPO4, TSA1, TSA2, TSL1, TUB2, TY1A-BR, TY1A-JR1, TY1A-LR4, TY1B-BR, TY1B-JR1,
TYE7, TYW1, UBI4, UBP10, UBX6, UFO1, URA1, URA4, USV1, UTH1, UTP11, UTP21, UTP30, UTP8, UTR2, UTR4, UTR5, VHR1, VHR2, VHS1, VID24, VPS33, VPS54, WAR1, WTM1,
XBP1, YAP1, YAP1802, YAP6, YAP7, YBP2, YDC1, YEH1, YGK3, YGP1, YHB1, YIH1, YIP5, YKT6, YME2, YNG1, YOR1, YPC1, YRF1-1, YRF1-2, YRF1-3, YRF1-5, YRF1-6, YTM1, YTP1,
ZEO1, ZRG8, ZWF1
